Gene set: chromosome (GO:0005694)
Species: Drosophila melanogaster
Database: FlyEnrichr library GO Cellular Component 2018
Set type: genes annotated to a Gene Ontology cellular component

Genes (195):
14-3-3epsilon, abo, Ada2b, Ada3, ADD1, akirin, asf1, ash1, ash2, Atxn7, B52, bab2, Bap170, barr, Blm, bur, Caf1-55, Cap-D2, Cap-G, Cdc27, Cdk12, Cdk9, CG31917, CG6664, CG8677,
Charon, Chro, corto, Cp190, CrebA, CtBP, CycG, CycT, D1, D12, Deaf1, Df31, Dlip3, Dref, Dsor1, Dsp1, E(Pc), e(y)3, east, ebi, EcR, egg, Eip93F, elB, EloC,
esc, Fancd2, Fcp1, Fign, fkh, Gcn5, glu, Hcs, HDAC1, Hel25E, His2Av, His3, Hmr, Hmt4-20, HP4, HP6, Hsf, Incenp, Ino80, Iswi, Jarid2, JIL-1, jumu, Kah, Kat60,
kto, l(3)mbt, lin-52, Lint-1, lolal, Lpt, mam, mamo, MBD-like, MBD-R2, mei-S332, mei-W68, MEP-1, Mi-2, mip120, mip130, mle, mod(mdg4), mof, msl-1, msl-2, msl-3, Myb, nej, Nipped-A,
Nipped-B, NSD, Nup98-96, Parp1, pch2, pds5, peb, Phf7, pho, pip, pita, piwi, Pof, Polr2A, Polr2D, polybromo, Pp1-87B, pzg, rad50, Rcc1, RecQ4, RecQ5, Rif1, Rm62, RpL11,
RpL32, RpL36, RpL41, RpL8, RpS11, RpS13, RpS15, RpS18, RpS2, RpS5a, RpS9, Rpt1, sage, Sbf, scf, Scm, sens, Set1, Set8, Sin3A, Skel, sktl, SMC1, SMC2, Smr,
spas, spel1, Spt5, Sse, stg, stwl, Su(H), su(Hw), su(sable), Su(Tpl), Su(var)2-10, Su(var)2-HP2, Su(var)205, SuUR, tbrd-1, tbrd-2, tbrd-3, Tctp, tef, thoc5, tim, timeout, Top1, Top2, Topors,
tou, Trf, Trf2, Trl, trr, trx, ttk, upSET, uri, usp, Usp7, Utx, vig, vig2, wapl, wde, XNP, Xpd, Yeti, ZIPIC
